Ccdc78
Mus musculus, miEAA, miRTarBase mature

microRNAs (12):
mmu-miR-5114, mmu-miR-5125, mmu-miR-3064-5p, mmu-miR-3110-5p, mmu-miR-28b, mmu-miR-129-1-3p, mmu-miR-5133, mmu-miR-28c, mmu-miR-3475-3p, mmu-miR-3470b, mmu-miR-3085-3p, mmu-miR-129-2-3p
